Organism: Homo sapiens
Source: Harmonizome dataset NURSA Protein-Protein Interactions
Set type: interacting protein
Association: protein-protein associations by co-occurrence of proteins in complexes recovered using IP-MS
Measurement: protein complex by immuno-precipitation followed by mass spectrometry

Genes (11):
STK17A, CA9, ACTB, H2AC25, H2BC21, GSTP1, RLF, GOLGB1, DDX19B, TPD52L2, H2BC3

Gene list: TUBB2B
tubulin, beta 2B class IIb. The protein encoded by this gene is a beta isoform of tubulin, which binds GTP and is a major component of microtubules. This gene is highly similar to TUBB2A and TUBB2C. Defects in this gene are a cause of asymmetric polymicrogyria. [provided by RefSeq, Mar 2010] (NCBI Entrez Gene Database, 347733)
Link: http://www.ncbi.nlm.nih.gov/gene/347733
